resistance to chemicals: decreased (sporidesmin A)
Saccharomyces cerevisiae S288C, Saccharomyces Genome Database phenotype annotations

Parent terms: is a resistance to chemicals: decreased

Genes whose perturbation gives this phenotype (1):
- PDR5 (ATP-binding cassette multidrug transporter PDR5): null, classical genetics PMID:8307980; null, heterozygous diploid PMID:8307980
